Organism: Homo sapiens
Source: Gene Ontology annotations
Aspect: biological process
Evidence codes: IDA direct assay; IEA electronic annotation; IMP mutant phenotype; ISS sequence or structural similarity

Genes annotated directly (5):
- BATF (basic leucine zipper ATF-like transcription factor): involved in, ISS; IEA
- GATA3 (GATA binding protein 3): involved in, IDA PMID:20484083
- KMT2A (lysine methyltransferase 2A): involved in, IDA PMID:20484083
- MEN1 (menin 1): involved in, IDA PMID:20484083
- MYB (MYB proto-oncogene, transcription factor): involved in, IMP PMID:20484083

GO term: T-helper 2 cell differentiation
The process in which a relatively unspecialized T cell acquires specialized features of a T-helper 2 (Th2) cell. A Th2 cell is a CD4-positive, alpha-beta T cell that has the phenotype GATA-3-positive and produces interleukin-4.
Identifier: GO:0045064
Parent terms: is a alpha-beta T cell activation involved in immune response; is a T cell differentiation involved in immune response; is a T-helper cell differentiation; part of type 2 immune response
